Pathway: Hypophosphatasia
Species: Mus musculus
Database: SMPDB, Enrichment Map gene sets
Identifier: SMP0000503
Note: members projected from human orthologs

Genes (5):
Pnpo, Pdxp, Pdxk, Aox1, Alpl
